# Crp-1 iModulon

Organism: Escherichia coli K-12 MG1655
Source: iModulonDB, dataset precise1k
Method: independent component analysis of an RNA expression compendium
Expression variance explained: 1.04%

Member genes:
- ybaE (b0445): putative protein YbaE [Function unknown]
- yadI (b0129): putative PTS enzyme IIA component YadI [Carbohydrate transport and metabolism]
- ykgE (b0306): putative lactate utilization oxidoreductase YkgE [Energy production and conversion]
- yahN (b0328): putative amino acid exporter [Amino acid transport and metabolism]
- yaiZ (b0380): DUF2754 domain-containing protein YaiZ [Function unknown]
- chiP (b0681): chitobiose outer membrane channel [Cell wall/membrane/envelope biogenesis]
- ybhQ (b0791): putative inner membrane protein [Function unknown]
- agp (b1002): glucose-1-phosphatase [Function unknown]
- ymfE (b1138): e14 prophage; uncharacterized protein YmfE
- ychH (b1205): stress-induced protein [Function unknown]
- ompW (b1256): outer membrane protein W [Cell wall/membrane/envelope biogenesis]
- pspE (b1308): thiosulfate sulfurtransferase PspE [Inorganic ion transport and metabolism]
- ydcJ (b1423): DUF1338 domain-containing protein YdcJ [Function unknown]
- ydcH (b1426): protein YdcH [Function unknown]
- rimL (b1427): ribosomal-protein-L12-serine acetyltransferase [Translation, ribosomal structure and biogenesis]
- ydcS (b1440): putative ABC transporter periplasmic binding protein/polyhydroxybutyrate synthase [Inorganic ion transport and metabolism]
- yddH (b1462): flavin reductase-like protein YddH [Function unknown]
- malI (b1620): DNA-binding transcriptional repressor MalI [Transcription]
- ydiL (b1689): DUF1870 domain-containing protein YdiL [Function unknown]
- ydjF (b1770): putative DNA-binding transcriptional regulator YdjF [Transcription]
- dmlR (b1799): DNA-binding transcriptional regulator DmlR [Transcription]
- mtfA (b1976): Mlc titration factor [Function unknown]
- yohJ (b2141): PF03788 family membrane protein YohJ [Function unknown]
- preT (b2146): NAD-dependent dihydropyrimidine dehydrogenase subunit PreT [Energy production and conversion]
- galS (b2151): DNA-binding transcriptional dual regulator GalS [Transcription]
- atoS (b2219): sensory histidine kinase AtoS [Signal transduction mechanisms]
- glpT (b2240): sn-glycerol 3-phosphate:phosphate antiporter [Inorganic ion transport and metabolism]
- yfaX (b2248): putative DNA-binding transcriptional regulator YfaX [Transcription]
- pmrD (b2259): signal transduction protein PmrD [Function unknown]
- yfeC (b2398): putative DNA-binding transcriptional regulator YfeC [Replication, recombination and repair]
- ucpA (b2426): putative oxidoreductase [Lipid transport and metabolism]
- raiA (b2597): stationary phase translation inhibitor and ribosome stability factor [Translation, ribosomal structure and biogenesis]
- yqcE (b2775): putative transport protein YqcE [Inorganic ion transport and metabolism]
- fucP (b2801): L-fucose:H(+) symporter [Inorganic ion transport and metabolism]
- ygeV (b2869): putative sigma(54)-dependent transcriptional regulator YgeV [Transcription]
- yqeC (b2876): uncharacterized protein YqeC [Cell wall/membrane/envelope biogenesis]
- mocA (b2877): molybdenum cofactor cytidylyltransferase [Function unknown]
- glcC (b2980): DNA-binding transcriptional dual regulator GlcC [Transcription]
- gpr (b3001): L-glyceraldehyde 3-phosphate reductase [Energy production and conversion]
- glgS (b3049): surface composition regulator [Function unknown]
- ygjR (b3087): putative oxidoreductase YgjR [Function unknown]
- tdcB (b3117): catabolic threonine dehydratase [Amino acid transport and metabolism]
- tdcA (b3118): DNA-binding transcriptional activator TdcA [Transcription]
- yhdU (b3263): DUF2556 domain-containing protein YhdU [Function unknown]
- yhfY (b3382): conserved protein YhfY [Function unknown]
- yhfZ (b3383): putative DNA-binding transcriptional regulator YhfZ [Transcription]
- malT (b3418): DNA-binding transcriptional activator MalT [Transcription]
- yidF (b3674): uncharacterized protein YidF [Transcription]
- rbsA (b3749): ribose ABC transporter ATP binding subunit [Inorganic ion transport and metabolism]
- yihL (b3872): putative transcriptional regulator YihL [Transcription]
- rhaS (b3905): DNA-binding transcriptional activator RhaS [Transcription]
- rhaR (b3906): DNA-binding transcriptional activator RhaR [Transcription]
- alsR (b4089): DNA-binding transcriptional repressor AlsR [Transcription]
- rpiB (b4090): allose-6-phosphate isomerase/ribose-5-phosphate isomerase B [Carbohydrate transport and metabolism]
- melR (b4118): DNA-binding transcriptional dual regulator MelR [Transcription]
- aspA (b4139): aspartate ammonia-lyase [Amino acid transport and metabolism]
- yjfN (b4188): protease activator [Function unknown]
- bsmA (b4189): DUF1471 domain-containing putative lipoprotein BsmA [Function unknown]
- ytfJ (b4216): protein YtfJ [Function unknown]
- lgoR (b4357): putative DNA-binding transcriptional regulator LgoR [Transcription]
- ymjC (b4525): putative uncharacterized protein YmjC [Carbohydrate transport and metabolism]

Regulator: Crp
Function: Miscellaneous carbon source metabolism
Category: Uncharacterized
Overlap with the known regulon: precision 34%, recall 4%
